Organism: Homo sapiens
Source: MSigDB 2026.2.Hs, Human Phenotype Ontology

Members (9):
- PSMB9 (proteasome 20S subunit beta 9)
- ABCC6 (ATP binding cassette subfamily C member 6)
- LMOD2 (leiomodin 2)
- RPL3L (ribosomal protein L3 like)
- MYL2 (myosin light chain 2)
- ATRX (ATRX chromatin remodeler)
- DNM1L (dynamin 1L)
- SDHA (succinate dehydrogenase complex flavoprotein subunit A)
- NAA10 (N-alpha-acetyltransferase 10, NatA catalytic subunit)

Gene list: HP_CARDIOGENIC_SHOCK
Cardiogenic shock. Severely decreased cardiac output with evidence of inadequate end-organ perfusion (i.e., tissue hypoxia) in the presence of adequate intravascular volume. [PMID:24188221]
Exact source: HP:0030149
